# lumenal side of endoplasmic reticulum membrane

Organism: Nakaseomyces glabratus CBS 138
Source: Gene Ontology annotations
Aspect: cellular component
Evidence codes: IEA electronic annotation

The leaflet of the endoplasmic reticulum membrane that faces the lumen, including any protein embedded in, attached to, or peripherally associated with it.

Genes annotated directly (1):
- CWH41 (mannosyl-oligosaccharide glucosidase): located in, IEA

Identifier: GO:0098553
Parent terms: is a lumenal side of membrane; part of endoplasmic reticulum membrane
